TRIM33 (Homo sapiens): relations recorded in curated interaction databases

TRIM33 interacts with ABCF2 (BioGRID) [PMID 36261009]; ACLY (BioGRID) [PMID 36261009]; ACO2 (BioGRID) [PMID 36261009]; ACTL6A (IntAct) [PMID 20603019]; ACTN1 (BioGRID) [PMID 36261009]; ACTN4 (BioGRID) [PMID 36261009]; ACY1 (IntAct/BioGRID) [PMID 28514442, 31753913, 33961781]; AGL (BioGRID) [PMID 36261009]; AJUBA (BioGRID) [PMID 36261009]; ALDH18A1 (BioGRID) [PMID 36261009]; ANAPC1 (BioGRID) [PMID 23160376, 31753913]; ANAPC4 (BioGRID) [PMID 23160376]; ANAPC5 (BioGRID) [PMID 23160376]; ANAPC7 (BioGRID) [PMID 23160376]; ANGEL1 (BioGRID) [PMID 31753913]; ANKRD28 (BioGRID) [PMID 31753913]; ANXA2 (BioGRID) [PMID 36096861]; AOX1 (BioGRID) [PMID 31753913]; AR (IntAct/BioGRID) [PMID 33640491, 35785414]; ARF5 (BioGRID) [PMID 35844135]; ARID1B (BioGRID) [PMID 35831314]; ASF1A (BioGRID) [PMID 34079125]; ASS1 (BioGRID) [PMID 31753913]; ATP12A (BioGRID) [PMID 36261009]; ATP1A1 (BioGRID) [PMID 36261009].
TRIM33 interacts with ATP5PO (BioGRID) [PMID 36261009]; BAG2 (BioGRID) [PMID 31753913]; BAG6 (BioGRID) [PMID 36261009]; BAZ1B (IntAct) [PMID 20603019]; BAZ2A (IntAct) [PMID 20603019]; BCKDHA (BioGRID) [PMID 31753913]; BCKDHB (BioGRID) [PMID 31753913]; BPTF (BioGRID) [PMID 36261009]; BRCA1 (IntAct/BioGRID) [PMID 29656893]; BRD1 (BioGRID) [PMID 31753913]; BRD4 (BioGRID) [PMID 32416067]; BTBD18 (BioGRID) [PMID 31753913]; BUB1B (BioGRID) [PMID 23160376]; C1QC (BioGRID) [PMID 36261009]; C9orf78 (BioGRID) [PMID 35241646]; CAD (BioGRID) [PMID 36261009]; CALM1 (BioGRID) [PMID 24981860]; CALM2 (BioGRID) [PMID 24981860]; CALM3 (BioGRID) [PMID 24981860]; CALU (BioGRID) [PMID 31753913]; CAND1 (BioGRID) [PMID 36261009]; CANX (BioGRID) [PMID 36261009]; CAPRIN1 (BioGRID) [PMID 36261009]; CAV1 (BioGRID) [PMID 31753913]; CBFA2T2 (IntAct) [PMID 20603019].
TRIM33 interacts with CBFA2T3 (IntAct/BioGRID) [PMID 20603019]; CBX1 (IntAct) [PMID 20603019]; CBX3 (IntAct/DIP/BioGRID) [PMID 20603019, 21531907, 34079125]; CBX5 (DIP) [PMID 21531907]; CBX8 (IntAct/DIP) [PMID 20603019, 21531907]; CCNA2 (BioGRID) [PMID 23160376]; CCNF (BioGRID) [PMID 36114006]; CCT8L2 (BioGRID) [PMID 33961781]; CDC16 (IntAct/BioGRID) [PMID 23160376, 28514442, 31753913, 33961781]; CDC20 (BioGRID) [PMID 23160376]; CDC23 (BioGRID) [PMID 23160376, 31753913]; CDC27 (BioGRID) [PMID 23160376]; CDK9 (IntAct/BioGRID) [PMID 20603019]; CEP78 (BioGRID) [PMID 24981860]; CFTR (IntAct) [PMID 36012204]; CHAMP1 (BioGRID) [PMID 31753913]; CHD1L (BioGRID) [PMID 23926104, 33053171]; CHD4 (IntAct) [PMID 20603019]; CHEK1 (BioGRID) [PMID 31753913]; CKAP5 (BioGRID) [PMID 36261009]; CLTC (BioGRID) [PMID 35831314, 36261009]; CNKSR1 (IntAct/BioGRID) [PMID 28514442]; COL6A3 (BioGRID) [PMID 36261009]; COPA (BioGRID) [PMID 36261009]; COPB1 (BioGRID) [PMID 36261009].
TRIM33 interacts with COQ8A (BioGRID) [PMID 31753913]; CPS1 (BioGRID) [PMID 36261009]; CPSF6 (BioGRID) [PMID 36261009]; CREBBP (BioGRID) [PMID 35831314]; CRYAA (BioGRID) [PMID 33961781]; CRYAB (BioGRID) [PMID 24307592]; CSDE1 (BioGRID) [PMID 36261009]; CSE1L (BioGRID) [PMID 36261009]; CTNNA1 (BioGRID) [PMID 35831314]; CTNNB1 (BioGRID) [PMID 25639486]; CTPS1 (BioGRID) [PMID 36261009]; CUL3 (IntAct/BioGRID) [PMID 21145461, 35563538]; CYLD (BioGRID) [PMID 29291351]; DBT (BioGRID) [PMID 31753913]; DCAF15 (BioGRID) [PMID 26186194]; DCAF7 (BioGRID) [PMID 31753913]; DCP1A (BioGRID) [PMID 36261009]; DDX1 (BioGRID) [PMID 36261009]; DDX17 (BioGRID) [PMID 36261009]; DDX21 (BioGRID) [PMID 36261009]; DDX3X (BioGRID) [PMID 36261009]; DGKE (BioGRID) [PMID 31753913]; DHX33 (BioGRID) [PMID 25172487]; DHX9 (BioGRID) [PMID 36261009]; DIS3 (BioGRID) [PMID 36261009].
TRIM33 interacts with DNAJC10 (BioGRID) [PMID 31753913]; DPP7 (BioGRID) [PMID 24981860]; DSP (BioGRID) [PMID 36261009]; DVL2 (BioGRID) [PMID 36398662]; E2F1 (BIND) [PMID 12808131]; EDC4 (BioGRID) [PMID 36261009]; EDEM3 (BioGRID) [PMID 31753913]; EIF3A (BioGRID) [PMID 35831314, 36261009]; EIF3B (BioGRID) [PMID 36261009]; EIF3CL (BioGRID) [PMID 36261009]; EIF4B (BioGRID) [PMID 36261009]; EIF4G1 (BioGRID) [PMID 36261009]; EIF5B (BioGRID) [PMID 36261009]; ELAVL1 (BioGRID) [PMID 19322201]; ELF4 (IntAct/BioGRID) [PMID 35140242]; ELF5 (IntAct/BioGRID) [PMID 35140242]; ELOB (BioGRID) [PMID 35831314]; ELP1 (BioGRID) [PMID 36261009]; EPAS1 (BioGRID) [PMID 23275444]; EPB41L2 (BioGRID) [PMID 36261009]; ERC1 (BioGRID) [PMID 31753913]; ERG (IntAct/BioGRID) [PMID 27626314, 35140242]; ESR1 (IntAct/BioGRID) [PMID 23403292, 31527615]; ESR2 (BioGRID) [PMID 29509190]; ESYT1 (BioGRID) [PMID 36261009].
TRIM33 interacts with EWSR1 (BioGRID) [PMID 24999758]; EZH2 (BioGRID) [PMID 27634302]; EZR (BioGRID) [PMID 36261009]; FAM53C (BioGRID) [PMID 31753913]; FASN (BioGRID) [PMID 36261009]; FAU (BioGRID) [PMID 36261009]; FBN2 (BioGRID) [PMID 31753913]; FCRL5 (BioGRID) [PMID 36261009]; FGA (IntAct/BioGRID) [PMID 26496610]; FHIP1B (IntAct) [PMID 34882091]; FHL3 (BioGRID) [PMID 31753913, 33961781]; FLNA (BioGRID) [PMID 36261009]; FOS (IntAct/BioGRID) [PMID 35140242]; FOXA1 (BioGRID) [PMID 27926873]; FOXF2 (BioGRID) [PMID 33961781]; FOXI1 (IntAct/BioGRID) [PMID 25609649]; FUBP1 (BioGRID) [PMID 36261009]; FZR1 (BioGRID) [PMID 23160376]; GANAB (BioGRID) [PMID 36261009]; GARS1 (BioGRID) [PMID 36261009]; GART (BioGRID) [PMID 36261009]; GCDH (BioGRID) [PMID 31753913]; GFOD1 (BioGRID) [PMID 31753913]; GGCX (BioGRID) [PMID 31753913]; GMPS (BioGRID) [PMID 36261009].
TRIM33 interacts with GOLGB1 (BioGRID) [PMID 36261009]; GPI (BioGRID) [PMID 36261009]; GPX1 (BioGRID) [PMID 31753913]; GRN (BioGRID) [PMID 36261009]; GSPT1 (BioGRID) [PMID 35831314]; GTF2I (BioGRID) [PMID 36261009]; H2BC12 (BioGRID) [PMID 36261009]; H3C1 (BioGRID) [PMID 22196728, 36098557, 36430693]; H3C10 (BioGRID) [PMID 22196728, 36098557, 36430693]; H3C11 (BioGRID) [PMID 22196728, 36098557, 36430693]; H3C12 (BioGRID) [PMID 22196728, 36098557, 36430693]; H3C2 (BioGRID) [PMID 22196728, 36098557, 36430693]; H3C3 (BioGRID) [PMID 22196728, 36098557, 36430693]; H3C4 (BioGRID) [PMID 22196728, 36098557, 36430693]; H3C6 (BioGRID) [PMID 22196728, 36098557, 36430693]; H3C7 (BioGRID) [PMID 22196728, 36098557, 36430693]; H3C8 (BioGRID) [PMID 22196728, 36098557, 36430693]; H4C1 (DIP) [PMID 21531907]; H4C11 (DIP) [PMID 21531907]; H4C12 (DIP) [PMID 21531907]; H4C13 (DIP) [PMID 21531907]; H4C14 (DIP) [PMID 21531907]; H4C15 (DIP) [PMID 21531907]; H4C16 (DIP) [PMID 21531907]; H4C2 (DIP) [PMID 21531907].
TRIM33 interacts with H4C3 (DIP) [PMID 21531907]; H4C4 (DIP) [PMID 21531907]; H4C5 (DIP) [PMID 21531907]; H4C6 (DIP) [PMID 21531907]; H4C8 (DIP) [PMID 21531907]; H4C9 (DIP) [PMID 21531907]; HADHA (BioGRID) [PMID 36261009]; HAO2 (IntAct/BioGRID) [PMID 28514442]; HDAC1 (DIP) [PMID 21531907]; HDAC2 (DIP) [PMID 21531907]; HDAC6 (BioGRID) [PMID 31753913]; HDLBP (BioGRID) [PMID 36261009]; HK1 (BioGRID) [PMID 36261009]; HNF4A (IntAct/BioGRID) [PMID 35140242]; HNRNPM (BioGRID) [PMID 36261009]; HNRNPR (BioGRID) [PMID 36261009]; HNRNPUL1 (BioGRID) [PMID 36261009]; HROB (IntAct/BioGRID) [PMID 26496610]; HSF1 (BioGRID) [PMID 35906200]; HSPA1L (BioGRID) [PMID 36261009]; HSPA4 (BioGRID) [PMID 36261009]; HSPA5 (BioGRID) [PMID 36261009]; HSPA8 (BioGRID) [PMID 33961781]; HSPB2 (BioGRID) [PMID 33961781]; HSPH1 (BioGRID) [PMID 35831314, 36261009].
TRIM33 interacts with HYOU1 (BioGRID) [PMID 36261009]; IARS1 (BioGRID) [PMID 36261009]; IARS2 (BioGRID) [PMID 36261009]; ILF3 (BioGRID) [PMID 36261009]; IMMP1L (IntAct/BioGRID) [PMID 31617661]; IMMT (BioGRID) [PMID 36261009]; IPO4 (BioGRID) [PMID 36261009]; IPO5 (BioGRID) [PMID 36261009]; IPO7 (BioGRID) [PMID 36261009]; IPO9 (BioGRID) [PMID 36261009]; IQGAP1 (BioGRID) [PMID 36261009]; IRS4 (BioGRID) [PMID 36261009]; JUN (IntAct/BioGRID) [PMID 25609649, 35271311]; JUP (BioGRID) [PMID 36261009]; KAT5 (BioGRID) [PMID 35906200]; KCTD17 (BioGRID) [PMID 33961781]; KDM5C (BioGRID) [PMID 31753913]; KHSRP (BioGRID) [PMID 36261009]; KIF11 (BioGRID) [PMID 35831314, 36261009]; KIF13B (BioGRID) [PMID 36261009]; KIF5B (BioGRID) [PMID 35831314, 36261009]; KLC1 (BioGRID) [PMID 35831314]; KLC2 (BioGRID) [PMID 35831314]; KLF8 (IntAct/BioGRID) [PMID 35140242]; KLHL20 (IntAct/BioGRID) [PMID 26186194, 28514442, 33961781].
TRIM33 interacts with KPNA1 (BioGRID) [PMID 31753913]; KPNA6 (BioGRID) [PMID 31753913]; KRT37 (BioGRID) [PMID 33961781]; KRT38 (BioGRID) [PMID 33961781]; KRT39 (BioGRID) [PMID 33961781]; KTN1 (BioGRID) [PMID 36261009]; LAMP2 (BioGRID) [PMID 36261009]; LARP1 (BioGRID) [PMID 35831314]; LARP4 (BioGRID) [PMID 36261009]; LARS1 (BioGRID) [PMID 36261009]; LCE3D (BioGRID) [PMID 24981860]; LDB1 (IntAct/BioGRID) [PMID 20447379, 20603019]; LETM1 (BioGRID) [PMID 36261009]; LHX4 (IntAct/BioGRID) [PMID 35140242]; LHX6 (IntAct/BioGRID) [PMID 26186194, 28514442]; LMNB1 (BioGRID) [PMID 35831314]; LMO2 (IntAct/BioGRID) [PMID 28514442, 33961781]; LOXL4 (BioGRID) [PMID 33961781]; LRP2 (BioGRID) [PMID 31753913]; LRPPRC (BioGRID) [PMID 35831314]; LTF (BioGRID) [PMID 36261009]; LYL1 (IntAct/BioGRID) [PMID 20603019]; MAD2L1 (BioGRID) [PMID 33961781]; MAGEA9 (BioGRID) [PMID 33961781]; MAGEA9B (BioGRID) [PMID 33961781].
TRIM33 interacts with MAP4 (BioGRID) [PMID 36261009]; MAPK6 (IntAct/BioGRID) [PMID 26972000, 29426014]; MARS1 (BioGRID) [PMID 36261009]; MATR3 (BioGRID) [PMID 36261009]; MAX (BIND) [PMID 12808131]; MBD3 (IntAct) [PMID 20603019]; MCM2 (BioGRID) [PMID 36261009]; MCM3 (BioGRID) [PMID 35831314]; MCM4 (BioGRID) [PMID 36261009]; MCM6 (BioGRID) [PMID 36261009]; MCM7 (BioGRID) [PMID 36261009]; MDC1 (IntAct/BioGRID) [PMID 29656893]; METTL14 (BioGRID) [PMID 36597993]; MLKL (BioGRID) [PMID 31753913]; MSH2 (BioGRID) [PMID 36261009]; MSH6 (BioGRID) [PMID 36261009]; MTA1 (BioGRID) [PMID 26344197]; MTHFD1 (BioGRID) [PMID 36261009]; MTHFD1L (BioGRID) [PMID 36261009]; MTREX (BioGRID) [PMID 36261009]; MYC (BIND/IntAct/BioGRID) [PMID 12808131, 30415952, 35140242, 36424410]; MYH10 (BioGRID) [PMID 36261009]; MYH9 (BioGRID) [PMID 36261009]; MYOD1 (IntAct/BioGRID) [PMID 35140242]; NANOG (BioGRID) [PMID 26687479].
TRIM33 interacts with NASP (BioGRID) [PMID 36261009]; NCOA3 (BioGRID) [PMID 35831314]; NCOR1 (BioGRID) [PMID 14527417, 35831314]; NELL2 (BioGRID) [PMID 31753913]; NID2 (BioGRID) [PMID 31753913]; NIN (BioGRID) [PMID 31753913]; NLGN3 (IntAct/BioGRID) [PMID 25464930]; NPEPPS (BioGRID) [PMID 36261009]; NT5DC2 (BioGRID) [PMID 31753913]; NTAQ1 (IntAct/BioGRID) [PMID 28514442, 31753913, 33961781]; NTRK1 (BioGRID) [PMID 25921289]; NUP35 (BioGRID) [PMID 32344865]; NUP50 (BioGRID) [PMID 34079125]; NUP62 (BioGRID) [PMID 33961781]; OR1G1 (BioGRID) [PMID 36261009]; OSBP (BioGRID) [PMID 35831314]; PABPC1 (BioGRID) [PMID 36261009]; PAK4 (IntAct) [PMID 29100370]; PARP1 (BioGRID) [PMID 36261009]; PBK (BioGRID) [PMID 35831314]; PBRM1 (IntAct) [PMID 20603019]; PDCD6IP (BioGRID) [PMID 36261009]; PDIA4 (BioGRID) [PMID 24981860, 36261009]; PELO (BioGRID) [PMID 31753913]; PER1 (BioGRID) [PMID 31753913].
TRIM33 interacts with PEX5 (BioGRID) [PMID 31753913]; PFAS (BioGRID) [PMID 36261009]; PIP4K2C (BioGRID) [PMID 35831314]; PJA2 (BioGRID) [PMID 31753913]; PKLR (BioGRID) [PMID 36261009]; PLEKHA4 (BioGRID) [PMID 31091453]; PLEKHG7 (BioGRID) [PMID 33961781]; PLK1 (BioGRID) [PMID 35906200]; PLS3 (BioGRID) [PMID 36261009]; PML (BioGRID) [PMID 34795231]; PNMA1 (BioGRID) [PMID 31753913]; PNMA2 (BioGRID) [PMID 31753913, 33961781]; POGZ (BioGRID) [PMID 31753913]; POLR2C (BioGRID) [PMID 31753913]; PRKCSH (BioGRID) [PMID 36261009]; PRKDC (BioGRID) [PMID 36261009]; PRKN (BioGRID) [PMID 35256949]; PRMT5 (BioGRID) [PMID 36261009]; PRNP (BioGRID) [PMID 36543142]; PRPF8 (BioGRID) [PMID 36261009]; PSMB7 (BioGRID) [PMID 35831314]; PSMD1 (BioGRID) [PMID 36261009]; PSMD2 (BioGRID) [PMID 36261009]; PSME3 (BioGRID) [PMID 26186194]; PTBP3 (IntAct) [PMID 22575643].
TRIM33 interacts with PTPN11 (BioGRID) [PMID 35831314]; PYCR3 (BioGRID) [PMID 33961781]; PYGL (BioGRID) [PMID 36261009]; QARS1 (BioGRID) [PMID 36261009]; QPRT (IntAct/BioGRID) [PMID 26186194, 28514442, 33961781]; RABGGTB (IntAct/BioGRID) [PMID 26186194, 28514442, 33961781]; RACK1 (BioGRID) [PMID 31753913]; RAD50 (BioGRID) [PMID 35831314, 36261009]; RANBP2 (BioGRID) [PMID 36261009]; RARS1 (BioGRID) [PMID 36261009]; RB1CC1 (IntAct) [PMID 20562859]; RBL2 (BioGRID) [PMID 36261009]; RBM27 (BioGRID) [PMID 36261009]; RBMX (BioGRID) [PMID 35831314]; RCN1 (BioGRID) [PMID 31753913]; RCN2 (BioGRID) [PMID 31753913]; RESF1 (BioGRID) [PMID 31753913]; RFC4 (BioGRID) [PMID 26344197]; RNF31 (BioGRID) [PMID 31753913]; RNF40 (BioGRID) [PMID 36261009]; RPAP3 (BioGRID) [PMID 35831314]; RPL17 (BioGRID) [PMID 36261009]; RPL21 (BioGRID) [PMID 36261009]; RPN1 (BioGRID) [PMID 36261009]; RPS6KA6 (BioGRID) [PMID 31678930].
TRIM33 interacts with RRAGC (BioGRID) [PMID 35831314]; RRBP1 (BioGRID) [PMID 36261009]; RRM1 (IntAct/BioGRID) [PMID 26496610, 36261009]; RSF1 (IntAct) [PMID 20603019]; RSPH1 (IntAct) [PMID 35914814]; RUNX1 (IntAct/BioGRID) [PMID 20603019]; RUNX1T1 (IntAct/BioGRID) [PMID 20603019]; RUVBL1 (IntAct) [PMID 20603019]; S100A9 (BioGRID) [PMID 36261009]; SAP30 (IntAct) [PMID 20603019]; SAT1 (BioGRID) [PMID 31753913]; SCO2 (BioGRID) [PMID 31753913]; SDF4 (BioGRID) [PMID 31753913]; SEM1 (BioGRID) [PMID 24515614]; SERPINB12 (BioGRID) [PMID 36261009]; SERPINB3 (BioGRID) [PMID 36261009]; SF3A1 (BioGRID) [PMID 36261009]; SF3B1 (BioGRID) [PMID 36261009]; SF3B2 (BioGRID) [PMID 36261009]; SHARPIN (BioGRID) [PMID 33961781]; SKI (BioGRID) [PMID 31753913]; SKIC2 (BioGRID) [PMID 31753913]; SKIC3 (BioGRID) [PMID 31753913]; SKIL (IntAct/BioGRID) [PMID 20603019, 25059663, 31753913, 32770107]; SLC25A13 (BioGRID) [PMID 36261009].
TRIM33 interacts with SLC3A2 (BioGRID) [PMID 36261009]; SLFN11 (BioGRID) [PMID 31753913]; SLK (BioGRID) [PMID 35831314]; SLX4 (BioGRID) [PMID 37071664]; SMAD2 (IntAct/BioGRID) [PMID 16751102, 18003620, 19135894, 20603019, 22196728, 23788427 and 1 more]; SMAD3 (IntAct/BioGRID) [PMID 16751102, 18003620, 19917253, 21597466, 22196728, 24382352 and 2 more]; SMAD4 (BIND/IntAct/BioGRID) [PMID 15820681, 19135894, 20603019, 21597466, 21726812, 23788427 and 3 more]; SMARCA2 (IntAct) [PMID 20603019]; SMARCA4 (IntAct/BioGRID) [PMID 20603019, 35831314]; SMARCA5 (IntAct) [PMID 20603019]; SMARCC1 (BioGRID) [PMID 35831314]; SMARCC2 (BioGRID) [PMID 35831314]; SMARCE1 (IntAct) [PMID 20603019]; SMC2 (BioGRID) [PMID 36261009]; SMC3 (BioGRID) [PMID 36261009]; SMC4 (BioGRID) [PMID 36261009]; SMS (BioGRID) [PMID 35831314]; SNX2 (BioGRID) [PMID 36261009]; SOD1 (BioGRID) [PMID 24981860]; SOHLH1 (BioGRID) [PMID 33961781]; SOX17 (IntAct/BioGRID) [PMID 35140242]; SOX2 (IntAct/BioGRID) [PMID 23667531]; SOX7 (IntAct) [PMID 35016035]; SP100 (BioGRID) [PMID 31753913]; SP7 (IntAct/BioGRID) [PMID 35140242].
TRIM33 interacts with SRP68 (BioGRID) [PMID 36261009]; SRSF11 (BioGRID) [PMID 36261009]; SSB (IntAct/BioGRID) [PMID 26496610]; SSBP2 (IntAct/BioGRID) [PMID 20603019]; SSBP3 (IntAct/BioGRID) [PMID 20603019]; SSBP4 (IntAct/BioGRID) [PMID 20603019]; SSRP1 (IntAct/BioGRID) [PMID 20603019, 35271311, 36261009]; ST13 (BioGRID) [PMID 35831314]; STIP1 (BioGRID) [PMID 33239621]; SUGCT (BioGRID) [PMID 36261009]; SUMO2 (BioGRID) [PMID 24981860]; SUPT16H (IntAct/BioGRID) [PMID 20603019]; TAF1 (BIND) [PMID 12808131]; TAF15 (BioGRID) [PMID 36261009]; TAL1 (IntAct/BioGRID) [PMID 20603019]; TARS1 (BioGRID) [PMID 36261009]; TBL1X (BioGRID) [PMID 35831314]; TBL1XR1 (BioGRID) [PMID 35831314]; TBP (BioGRID) [PMID 36261009]; TBX5 (BioGRID) [PMID 35182466]; TCF12 (IntAct/BioGRID) [PMID 20603019]; TCF3 (BioGRID) [PMID 20603019]; TCF4 (IntAct/BioGRID) [PMID 20603019, 25609649]; TDP1 (IntAct) [PMID 20603019]; TERF2IP (BioGRID) [PMID 34079125].
TRIM33 interacts with TFRC (BioGRID) [PMID 36261009]; TGM7 (BioGRID) [PMID 33961781]; THOC1 (BioGRID) [PMID 29395067]; THOP1 (BioGRID) [PMID 36261009]; THRAP3 (BioGRID) [PMID 36261009]; THRSP (BioGRID) [PMID 33961781]; TIMM50 (BioGRID) [PMID 31753913]; TIPARP (BioGRID) [PMID 35439318]; TKT (BioGRID) [PMID 36261009]; TMX3 (BioGRID) [PMID 31753913]; TNPO1 (BioGRID) [PMID 36261009]; TOMM70 (BioGRID) [PMID 36261009]; TP53 (BioGRID) [PMID 34795231]; TP53BP1 (IntAct/BioGRID) [PMID 29656893]; TPM3 (BioGRID) [PMID 24981860]; TRAF2 (BioGRID) [PMID 31753913]; TRAP1 (BioGRID) [PMID 36261009]; TRIM24 (IntAct/DIP/BioGRID) [PMID 12096914, 21531907, 24820418, 24981860, 26496610, 30479348 and 3 more]; TRIM25 (BioGRID) [PMID 29117863]; TRIM28 (IntAct/DIP/BioGRID) [PMID 21531907, 28068325, 29955894, 33961781, 35271311, 36261009]; TRIM37 (BioGRID) [PMID 32908313]; TRIM4 (BioGRID) [PMID 31753913]; TRIM52 (BioGRID) [PMID 33961781]; TRIM67 (BioGRID) [PMID 36215168]; TRRAP (BioGRID) [PMID 35906200].
TRIM33 interacts with TUBB (BioGRID) [PMID 36261009]; TUBG1 (BioGRID) [PMID 31753913]; U2SURP (BioGRID) [PMID 36261009]; UACA (BioGRID) [PMID 31753913]; UBAP2L (BioGRID) [PMID 36261009]; UBE2D2 (BioGRID) [PMID 29643511]; UBE2D3 (BioGRID) [PMID 21726812, 25172487]; UBE2E1 (BioGRID) [PMID 25172487]; UBE2I (BioGRID) [PMID 23788427, 25059663]; UBE2N (BioGRID) [PMID 25172487]; UNC80 (BioGRID) [PMID 31753913]; UPF1 (BioGRID) [PMID 36261009]; USO1 (BioGRID) [PMID 36261009]; USP7 (BioGRID) [PMID 36261009]; USP9X (BioGRID) [PMID 36261009]; VCL (BioGRID) [PMID 36261009]; VCP (BioGRID) [PMID 31753913, 36261009]; VDAC2 (IntAct/BioGRID) [PMID 26496610, 36261009]; VIRMA (BioGRID) [PMID 29507755]; VPS35 (BioGRID) [PMID 36261009]; XPO1 (BioGRID) [PMID 26673895, 36261009]; XRCC5 (BioGRID) [PMID 36261009]; YAF2 (IntAct) [PMID 20603019]; YEATS4 (IntAct) [PMID 20603019]; YWHAB (BioGRID) [PMID 35831314].
TRIM33 interacts with ZBTB1 (BioGRID) [PMID 24657165]; ZBTB11 (BioGRID) [PMID 36261009]; ZFP82 (BioGRID) [PMID 31753913]; ZIM2 (IntAct/BioGRID) [PMID 28514442, 33961781]; ZMYM2 (BioGRID) [PMID 32891193]; ZNF324B (IntAct/BioGRID) [PMID 28514442, 33961781]; ZNF333 (BioGRID) [PMID 33961781]; ZNF418 (BioGRID) [PMID 33961781]; ZNF43 (BioGRID) [PMID 31753913]; ZNF44 (BioGRID) [PMID 33961781]; ZNF460 (BioGRID) [PMID 33961781]; ZNF484 (BioGRID) [PMID 33961781]; ZNF747 (BioGRID) [PMID 33961781]; ZNF764 (BioGRID) [PMID 33961781]; ZNF776 (BioGRID) [PMID 33961781]; ZNRD2 (BioGRID) [PMID 33961781]; ZRANB1 (BioGRID) [PMID 35944360].
TRIM33 is in a complex with ARID1B (CORUM) [PMID 16751102]; CORO2A (CORUM) [PMID 14527417]; CREBBP (CORUM) [PMID 16751102]; GPS2 (CORUM) [PMID 14527417]; HDAC3 (CORUM) [PMID 14527417]; KDM4A (CORUM) [PMID 14527417]; KIF11 (CORUM) [PMID 14527417]; NCOA3 (CORUM) [PMID 16751102]; NCOR1 (CORUM) [PMID 14527417]; SMAD2 (CORUM) [PMID 16751102]; SMAD3 (CORUM) [PMID 16751102]; SMAD4 (CORUM) [PMID 15820681, 16751102]; SMARCA4 (CORUM) [PMID 16751102]; SMARCC1 (CORUM) [PMID 16751102]; SMARCC2 (CORUM) [PMID 16751102]; TBL1X (CORUM) [PMID 14527417]; TBL1XR1 (CORUM) [PMID 14527417]; ZBTB33 (CORUM) [PMID 14527417].